# fibroblastic

Organism: Homo sapiens
Source: Harmonizome dataset GeneRIF Biological Term Annotations
Set type: biological term
Association: gene-biological term associations from literature-supported statements describing functions of genes
Measurement: association by literature curation

Genes (35):
- BRAF (B-Raf proto-oncogene, serine/threonine kinase)
- CASP8 (caspase 8)
- CCL2 (C-C motif chemokine ligand 2)
- CCND1 (cyclin D1)
- CCR2 (C-C motif chemokine receptor 2)
- CLDN1 (claudin 1)
- CTNNB1 (catenin beta 1)
- EZR (ezrin)
- FDCSP (follicular dendritic cell secreted protein)
- FGF23 (fibroblast growth factor 23)
- FGFR2 (fibroblast growth factor receptor 2)
- HGF (hepatocyte growth factor)
- INHBA (inhibin subunit beta A)
- ITGA3 (integrin subunit alpha 3)
- MEPE (matrix extracellular phosphoglycoprotein)
- MET (MET proto-oncogene, receptor tyrosine kinase)
- MME (membrane metalloendopeptidase)
- MMP7 (matrix metallopeptidase 7)
- MUC5B (mucin 5B, oligomeric mucus/gel-forming)
- NF2 (NF2, moesin-ezrin-radixin like (MERLIN) tumor suppressor)
- OGA (O-GlcNAcase)
- PHEX (phosphate regulating endopeptidase X-linked)
- PLAU (plasminogen activator, urokinase)
- RAB13 (RAB13, member RAS oncogene family)
- RBP1 (retinol binding protein 1)
- REM2 (RRAD and GEM like GTPase 2)
- SERPINE1 (serpin family E member 1)
- SSTR2 (somatostatin receptor 2)
- TAC1 (tachykinin precursor 1)
- TGFB1 (transforming growth factor beta 1)
- TGFBR3 (transforming growth factor beta receptor 3)
- TIMP3 (TIMP metallopeptidase inhibitor 3)
- TP53 (tumor protein p53)
- WT1 (WT1 transcription factor)
- ZYX (zyxin)
